Organism: Mus musculus
Source: miEAA, NPInter mature

microRNAs (7):
- mmu-miR-1903
- mmu-miR-19a-3p
- mmu-miR-22-3p
- mmu-miR-465a-3p
- mmu-miR-465c-3p
- mmu-miR-494-3p
- mmu-miR-6240

microRNA set: Wdr7
